# TG(18:2(9Z,12Z)/16:1(9Z)/20:2n6)

Organism: Homo sapiens
Source: Harmonizome dataset HMDB Metabolites of Enzymes
Set type: metabolite
Association: protein-metabolite associations by manual literature curation
Measurement: association by literature curation

Genes (34):
APOA1, APOA4, APOA5, APOB, APOC3, APOE, CD36, CEL, CES1, CETP, CPT1A, CPT1B, CPT2, DGAT1, DGAT2, LIPA, LIPC, LIPE, LIPF, LIPG, LPL, MGLL, MOGAT1, MOGAT2, MOGAT3,
MTTP, P4HB, PLB1, PNLIP, PNLIPRP1, PNLIPRP2, PNPLA3, PNPLA4, SLC27A1

Link: http://www.hmdb.ca/metabolites/HMDB52518
